PMC7924267-media-8.xlsx-CTA PanCK Alveolar down-Unnamed 0
Homo sapiens, Enrichr library Rummagene signatures

Study: PMC7924267
Set type: gene sets mined from supplementary tables of open-access papers
Resource: https://rummagene.com/

Labelled down (148):
DLL4, LILRA5, FZD1, PLAUR, PIK3R3, CCL13, JAK3, STC1, LIF, SELL, DUSP5, TBXAS1, KIT, ETS1, CD34, NOTCH3, SOX17, CR1L, TIE1, CPA3, PGM2, CDH5, JAM3, AXL, IL6,
MEFV, AQP9, IL15RA, AKT3, IL1B, CD274, FGFR4, TNFRSF1B, CCL23, PDGFB, ENG, REL, CXCR3, CFD, RASGRP2, NOS3, FCN1, LTBP1, LCP1, PAK5, CCL11, VEGFC, CSF3, PIK3R1, INPP5D,
IRAK2, LEF1, ITGAX, DAB2, FGF7, ELMO1, GADD45G, CCL15, CX3CL1, MMP9, CXCR4, TGFB1, VCAN, SOCS2, MAP3K8, PRDM1, ACTA2, VSIR, ITGAM, HCK, PBX1, TSPAN7, FGF2, MME, ICAM2,
GIMAP6, IRF1, CD4, SNAI1, MMRN2, CYBB, PDGFRA, WIPF1, COL5A2, BCL6B, LOXL2, LYZ, HGF, THBD, LEPR, KLF4, PLA2G1B, FGFR1, PDGFRB, VEGFD, LAMC3, ITGA5, CR1, CCL8, BCL2A1,
TNFSF9, IRAK3, PTPRC, MCAM, MYCT1, HHEX, A2M, CD6, DIPK2B, ZEB1, GATA2, IL3RA, FYN, CGAS, ID2, FZD4, LRRC32, ITGA8, BMP6, F13A1, NFIL3, GIMAP4, CD14, ITGB2, CDC14A,
HPGD, CD200, C7, FLT1, PECAM1, JAML, BATF3, ANGPT1, ZEB2, CD37, KDR, ERG, ITGA1, CLEC14A, FCN2, PLCE1, VCAM1, TNFAIP6, IL18R1, PRKCE, CSF2RB, ROBO4, IL7R
